CoA hydrolase activity (GO:0016289)
Caenorhabditis elegans, WormEnrichr library GO Molecular Function 2018

Set type: genes annotated to a Gene Ontology molecular function

Genes (15):
C17C3.1 C17C3.3 C25H3.14 C25H3.3 C31H5.6 C37H5.13 D2021.4 F25E2.3 F42H10.6 hach-1 K05B2.4 ndx-8 T05E7.1 W03D8.8 Y87G2A.2
